Organism: Rattus norvegicus
Source: Gene Ontology annotations
Aspect: cellular component
Evidence codes: EXP inferred from experiment; IBA biological aspect of ancestor; IDA direct assay; IEA electronic annotation; ISO sequence orthology; ISS sequence or structural similarity

Genes annotated directly (9):
- Aldob (aldolase, fructose-bisphosphate B): located in, IDA PMID:234468
- Aqp8 (aquaporin 8): located in, ISS; IEA; ISO
- Ftcd (formimidoyltransferase cyclodeaminase): located in, IEA; ISO
- Itpr1 (inositol 1,4,5-trisphosphate receptor, type 1): is active in, IDA (part of presynapse) PMID:1311032; IDA (part of presynapse; part of GABA-ergic synapse; part of cerebellum) PMID:1311032; IDA (part of postsynapse) PMID:1311032; IDA (part of postsynapse; part of cerebellum) PMID:1311032
- Napepld (N-acyl phosphatidylethanolamine phospholipase D): is active in, ISO
- Pgrmc1 (progesterone receptor membrane component 1): located in, ISS; IEA
- Stx17 (syntaxin 17): located in, IDA PMID:10930465; IEA
- Svip (small VCP interacting protein): located in, EXP PMID:12529442; IEA
- Ttyh1 (tweety family member 1): is active in, IBA | located in, IEA; ISO

GO term: smooth endoplasmic reticulum membrane
The lipid bilayer surrounding the smooth endoplasmic reticulum.
Identifier: GO:0030868
Synonyms: SER membrane; smooth ER membrane
Parent terms: is a endoplasmic reticulum membrane; is a bounding membrane of organelle; part of smooth endoplasmic reticulum
